Organism: Drosophila melanogaster
Source: FlyBase phenotype annotations (phenotypic class, or the anatomical structure affected)

Genes whose perturbation gives this phenotype (5):
- aos (argos): aos<Δ7> (ectopic, precursor) PMID:11944933; aos<Δ7> (ectopic) PMID:11944933
- Delta (delta): Delta<X> (ectopic, precursor) PMID:11944933; Delta<X> (ectopic) PMID:11944933
- numb (numb): numb<1> PMID:9428422
- Vrp1 (Verprolin 1): Vrp1<D30> (embryonic stage) PMID:17419994
- WASp (WASp): WASp<3D3-035> (embryonic stage) PMID:18388318; WASp<1> (embryonic stage) PMID:17419994

Further genes annotated to more specific terms (35):
ab, Antp, aop, blow, byn, Cdk1, csw, east, Egfr, eve, foi, htl, insc, klar, kn, koi, lmd, lqf, mbc, Mef2, mib2, mir-1, mspo, N, nau,
pnt, Poxm, rho, sing, sns, spdo, spi, tup, vn, wg

Phenotype: dorsal acute muscle cell
Any muscle cell (FBbt:00005074) that is part of some dorsal acute muscle (FBbt:00058308).
Identifier: FBbt:00000475
Synonyms: DA muscle cell
Parent terms: is a larval acute muscle cell; part of dorsal acute muscle
Child terms with annotated genes: mesothoracic dorsal acute muscle cell (7); A1-7 dorsal acute muscle cell (33); muscle cell of dorsal acute muscle 1 (28); muscle cell of dorsal acute muscle 2 (5); muscle cell of dorsal acute muscle 3 (10)
